Phenotype: resistance to chemicals: increased (2-hydrazinoethanol)
Species: Saccharomyces cerevisiae S288C
Database: Saccharomyces Genome Database phenotype annotations
Parent terms: is a resistance to chemicals: increased

Genes whose perturbation gives this phenotype (1):
- HNM1 (Hnm1p): unspecified, classical genetics PMID:6338930
